GO term: ATP-dependent activity, acting on DNA
Species: Escherichia coli K-12
Database: Gene Ontology annotations
Description: Catalytic activity that acts to modify DNA, driven by ATP hydrolysis.
Identifier: GO:0008094
Synonyms: adenosinetriphosphatase (DNA-dependent); ATPase activity, acting on DNA; ATPase, acting on DNA; DNA dependent ATPase activity; DNA-dependent adenosinetriphosphatase activity; DNA-dependent ATPase activity
Parent terms: is a catalytic activity, acting on DNA; is a ATP-dependent activity
Child terms with annotated genes: DNA helicase activity (17); DNA clamp loader activity (3); DNA topoisomerase type II (double strand cut, ATP-hydrolyzing) activity (4); DNA translocase activity (6); DNA/RNA helicase activity (4); ATP-dependent chromatin remodeler activity (1); ATP-dependent DNA damage sensor activity (4)
Aspect: molecular function
Evidence codes: IDA direct assay; IEA electronic annotation

Genes annotated directly (10):
- gyrA (DNA gyrase subunit A): enables, IDA PMID:6094559
- gyrB (DNA gyrase subunit B): enables, IDA PMID:6094559
- lhr (ATP-dependent helicase Lhr): enables, IEA
- radA (DNA recombination protein): enables, IDA PMID:26845522
- rarA (replication-associated recombination protein A): enables, IDA PMID:21297161
- recA (DNA recombination/repair protein RecA): enables, IDA PMID:7021552; IEA
- recB (exodeoxyribonuclease V subunit RecB): enables, IDA PMID:3155726
- recQ (ATP-dependent DNA helicase RecQ): enables, IDA PMID:2164680
- umuC (DNA polymerase V catalytic protein): enables, IDA PMID:24843026
- umuD (DNA polymerase V protein UmuD): enables, IDA PMID:24843026

Complexes and other annotated entities (1):
- MutS DNA mismatch repair complex: enables, IDA PMID:1651234

Further genes annotated to more specific terms (25):
- cas3 (CRISPR-associated endonuclease/helicase Cas3)
- dbpA (ATP-dependent RNA helicase DbpA)
- dinG (ATP-dependent DNA helicase DinG)
- dnaB (replicative DNA helicase)
- DnaX-tau
- ftsK (cell division DNA translocase FtsK)
- helD (DNA helicase IV)
- holA (DNA polymerase III subunit delta)
- holB (DNA polymerase III subunit delta')
- hsdR (type I restriction enzyme EcoKI endonuclease subunit)
- mfd (transcription-repair coupling factor)
- mutL (DNA mismatch repair protein MutL)
- mutS (DNA mismatch repair protein MutS)
- parC (DNA topoisomerase IV subunit A)
- parE (DNA topoisomerase IV subunit B)
- priA (primosomal protein N')
- rapA (RNA polymerase-binding ATPase and RNAP recycling factor)
- recC (exodeoxyribonuclease V subunit RecC)
- recD (exodeoxyribonuclease V subunit RecD)
- recG (ATP-dependent DNA helicase RecG)
- rep (ATP-dependent DNA helicase Rep)
- ruvA (Holliday junction branch migration complex subunit RuvA)
- ruvB (Holliday junction branch migration complex subunit RuvB)
- uvrD (DNA helicase II)
- yoaA (ATP-dependent DNA helicase YoaA)
